Organism: Homo sapiens
Source: Harmonizome dataset Reactome Pathways 2014
Set type: pathway

Genes (40):
- MYD88 (MYD88 innate immune signal transduction adaptor)
- MAP3K8 (mitogen-activated protein kinase kinase kinase 8)
- MAP3K7 (mitogen-activated protein kinase kinase kinase 7)
- NOD1 (nucleotide binding oligomerization domain containing 1)
- MAP2K6 (mitogen-activated protein kinase kinase 6)
- UBE2N (ubiquitin conjugating enzyme E2 N)
- UBE2V1 (ubiquitin conjugating enzyme E2 V1)
- PELI3 (pellino E3 ubiquitin protein ligase family member 3)
- NFKB1 (nuclear factor kappa B subunit 1)
- CHUK (component of inhibitor of nuclear factor kappa B kinase complex)
- IKBKG (inhibitor of nuclear factor kappa B kinase regulatory subunit gamma)
- IRAK3 (interleukin 1 receptor associated kinase 3)
- TNIP2 (TNFAIP3 interacting protein 2)
- IKBKB (inhibitor of nuclear factor kappa B kinase subunit beta)
- TRAF6 (TNF receptor associated factor 6)
- PELI1 (pellino E3 ubiquitin protein ligase 1)
- RIPK2 (receptor interacting serine/threonine kinase 2)
- SKP1 (S-phase kinase associated protein 1)
- IRAK1 (interleukin 1 receptor associated kinase 1)
- MAP3K3 (mitogen-activated protein kinase kinase kinase 3)
- NOD2 (nucleotide binding oligomerization domain containing 2)
- PELI2 (pellino E3 ubiquitin protein ligase family member 2)
- IRAK4 (interleukin 1 receptor associated kinase 4)
- MAP2K1 (mitogen-activated protein kinase kinase 1)
- TOLLIP (toll interacting protein)
- IL1B (interleukin 1 beta)
- MAP2K4 (mitogen-activated protein kinase kinase 4)
- TAB3 (TGF-beta activated kinase 1 (MAP3K7) binding protein 3)
- BTRC (beta-transducin repeat containing E3 ubiquitin protein ligase)
- IL1A (interleukin 1 alpha)
- IL1R2 (interleukin 1 receptor type 2)
- IL1R1 (interleukin 1 receptor type 1)
- TAB1 (TGF-beta activated kinase 1 (MAP3K7) binding protein 1)
- IRAK2 (interleukin 1 receptor associated kinase 2)
- TAB2 (TGF-beta activated kinase 1 (MAP3K7) binding protein 2)
- IL1RAP (interleukin 1 receptor accessory protein)
- CUL1 (cullin 1)
- SQSTM1 (sequestosome 1)
- RBX1 (ring-box 1)
- IL1RN (interleukin 1 receptor antagonist)

Gene list: Interleukin-1 signaling
Link: http://www.reactome.org/PathwayBrowser/#/R-HSA-446652
